microRNA set: CCDC113
Species: Homo sapiens
Database: miEAA, NPInter mature

microRNAs (1):
- hsa-miR-92a-1-5p
